# MAFG (MAF bZIP transcription factor G)

Organism: Homo sapiens
Source: TransmiR v3, ChIP-seq

Level 1: binding at a predicted promoter (66):
hsa-mir-1-2, hsa-mir-1179, hsa-mir-12118, hsa-mir-12128, hsa-mir-12136, hsa-mir-1303, hsa-mir-133a-1, hsa-mir-141, hsa-mir-1827, hsa-mir-185, hsa-mir-200c, hsa-mir-21, hsa-mir-22, hsa-mir-3127, hsa-mir-3135a, hsa-mir-3165, hsa-mir-32, hsa-mir-3678, hsa-mir-3679, hsa-mir-3907, hsa-mir-3924, hsa-mir-4271, hsa-mir-4427, hsa-mir-4477a, hsa-mir-4484,
hsa-mir-449a, hsa-mir-449b, hsa-mir-449c, hsa-mir-4511, hsa-mir-4664, hsa-mir-4669, hsa-mir-4672, hsa-mir-4683, hsa-mir-4696, hsa-mir-4709, hsa-mir-4710, hsa-mir-4793, hsa-mir-4796, hsa-mir-486-1, hsa-mir-5186, hsa-mir-5188, hsa-mir-548aa-2, hsa-mir-548ae-1, hsa-mir-548s, hsa-mir-548x, hsa-mir-568, hsa-mir-5690, hsa-mir-570, hsa-mir-582, hsa-mir-6084,
hsa-mir-612, hsa-mir-6131, hsa-mir-6721, hsa-mir-6728, hsa-mir-6771, hsa-mir-6779, hsa-mir-6815, hsa-mir-6833, hsa-mir-6843, hsa-mir-6846, hsa-mir-7-1, hsa-mir-7-2, hsa-mir-7-3, hsa-mir-7157, hsa-mir-8075, hsa-mir-9898

Level 2: binding at a promoter supported by high-throughput data (8):
- hsa-mir-4435-1
- hsa-mir-4435-2
- hsa-mir-4458
- hsa-mir-4727
- hsa-mir-6133
- hsa-mir-636
- hsa-mir-6516
- hsa-mir-761
